Set: signal recognition particle (GO:0048500)
Organism: Caenorhabditis elegans
Source: WormEnrichr library Coexpression Predicted GO Cellular Component 2018
Set type: genes predicted for the term from their co-expression with genes already linked to it

Genes (117):
- agt-1 (Methylated-DNA--protein-cysteine methyltransferase)
- arv-1 (Protein ARV)
- B0336.13 (Transcription initiation factor IIA small chain homolog)
- blos-1 (Biogenesis of lysosome-related organelles complex 1 subunit 1)
- blos-4 (Biogenesis of lysosome-related organelles complex 1 subunit 4)
- bud-31 (Protein BUD31 homolog)
- C07H6.2 (E3 ubiquitin-protein ligase PPP1R11)
- C24D10.6 (CHCH domain-containing protein)
- C35D10.17 (COX assembly mitochondrial protein 2 homolog)
- C43E11.9 (60S ribosome subunit biogenesis protein NIP7 homolog)
- ccnk-1 (Cyclin-like domain-containing protein)
- cks-1 (Cyclin-dependent kinases regulatory subunit)
- cni-1 (Protein cornichon homolog 1)
- coq-3 (Ubiquinone biosynthesis O-methyltransferase, mitochondrial)
- coq-4 (Ubiquinone biosynthesis protein coq-4, mitochondrial)
- cox-17 (Cytochrome c oxidase copper chaperone)
- cpf-2 (RRM domain-containing protein)
- csc-1 (Chromosome segregation and cytokinesis defective protein 1)
- csn-5 (COP9 signalosome complex subunit 5)
- cyn-11 (Peptidyl-prolyl cis-trans isomerase 11)
- dhfr-1 (Putative dihydrofolate reductase)
- dib-1 (Thioredoxin-like protein)
- djr-1.1 (Glutathione-independent glyoxalase DJR-1.1)
- dnc-5 (Dynactin subunit 5)
- dnj-30 (J domain-containing protein)
- dpy-30 (Dosage compensation protein dpy-30)
- dyrb-1 (Dynein light chain roadblock)
- elb-1 (Ubiquitin-like domain-containing protein)
- emg-1 (Ribosomal RNA small subunit methyltransferase nep-1)
- F10E9.4 (uncharacterized protein)
- F29A7.6 (Protein F29A7.6)
- F37F2.2 (putative signal recognition particle 19 kDa protein)
- F45H10.2 (Cytochrome b-c1 complex subunit 8)
- F53A3.7 (DNL-type domain-containing protein)
- F53E10.6 (RRP15-like protein)
- F56C11.3 (Sulfhydryl oxidase)
- fis-2 (FIS1-related protein fis-2)
- frh-1 (Frataxin, mitochondrial)
- gtf-2H4 (General transcription factor IIH subunit 4)
- his-74 (Histone H3.3-like type 2)
- hpo-18 (ATP synthase subunit epsilon, mitochondrial)
- hsb-1 (Heat shock factor-binding protein 1)
- ife-2 (Eukaryotic translation initiation factor 4E-2)
- kbp-4 (KNL (kinetochore null) Binding Protein)
- knl-3 (Kinetochore NuLl)
- lido-13 (LIn-8 Domain containing)
- lsm-1 (U6 snRNA-associated Sm-like protein LSm1)
- lsm-4 (putative U6 snRNA-associated Sm-like protein LSm4)
- lsm-5 (U6 snRNA-associated Sm-like protein LSm5)
- lsm-6 (U6 snRNA-associated Sm-like protein LSm6)
- lsm-7 (U6 snRNA-associated Sm-like protein LSm7)
- M02B7.2 (Exonuclease domain-containing protein)
- mals-1 (Mitochondrial Assembly of ribosomal Large Subunit)
- mdt-10 (Mediator of RNA polymerase II transcription subunit 10)
- mif-3 (MIF-like protein mif-3)
- moag-4 (Modifier of protein aggregation 4)
- mrpl-17 (Large ribosomal subunit protein bL17m)
- mrpl-55 (39S ribosomal protein L55, mitochondrial)
- mrpl-58 (Large ribosomal subunit protein mL62)
- mrps-16 (Small ribosomal subunit protein bS16m)
- mrps-18A (28S ribosomal protein S18a, mitochondrial)
- mrps-23 (Small ribosomal subunit protein mS23)
- mrps-28 (Mitochondrial Ribosomal Protein, Small)
- mxl-1 (Max-like protein 1)
- mxl-2 (Max-like protein homolog 2)
- natb-1 (N-alpha-acetyltransferase 20)
- ndua-2 (NADH dehydrogenase)
- pas-6 (Proteasome subunit alpha type-1)
- pbs-4 (Proteasome subunit beta type-2)
- phip-1 (Sex-regulated protein janus-B)
- pigc-1 (Phosphatidylinositol N-acetylglucosaminyltransferase subunit C)
- pmlr-1 (FHA domain-containing protein)
- pot-1 (Protection of telomeres homolog 1)
- prdx-6 (Thioredoxin domain-containing protein)
- psf-2 (putative DNA replication complex GINS protein PSF2)
- R02D3.8 (Exonuclease domain-containing protein)
- rab-6.1 (Ras-related protein rab-6.1)
- rfk-1 (riboflavin kinase)
- rnf-113 (putative E3 ubiquitin-protein ligase rnf113)
- rnf-5 (E3 ubiquitin ligase rnf-5;RING finger protein 5;RING-type E3 ubiquitin transferase)
- rnp-2 (RRM domain-containing protein)
- romo-1 (Reactive oxygen species modulator 1)
- rpb-10 (DNA-directed RNA polymerases I, II, and III subunit RPABC5)
- rpb-11 (putative DNA-directed RNA polymerase II subunit RPB11)
- rpb-12 (DNA-directed RNA polymerases I, II, and III subunit RPABC4)
- rpb-6 (putative DNA-directed RNA polymerases I, II, and III subunit RPABC2)
- rps-29 (Small ribosomal subunit protein uS14)
- set-29 (SET domain-containing protein)
- sftb-6 (Splicing factor 3B subunit 6-like protein)
- snpn-1 (SNAPIN protein homolog)
- snr-3 (Sm domain-containing protein;putative small nuclear ribonucleoprotein Sm D1)
- snr-5 (putative small nuclear ribonucleoprotein F)
- snr-6 (putative small nuclear ribonucleoprotein E)
- snu-13 (Small nuclear ribonucleoprotein associated homolog 13)
- spcs-1 (Signal peptidase complex subunit 1)
- spcs-2 (Signal peptidase complex subunit 2)
- sucl-2 (Succinate--CoA ligase)
- T01C3.2 (Transcription and mRNA export factor ENY2)
- T03F1.12 (Protein SYS1 homolog)
- T13F2.2 (Putative RNA polymerase II transcriptional coactivator)
- tac-1 (Transforming acid coiled-coil-containing protein 1)
- taf-11.3 (Transcription initiation factor TFIID subunit 11)
- taf-13 (Transcription initiation factor TFIID subunit 13)
- tdpt-1 (5'-tyrosyl-DNA phosphodiesterase)
- tin-10 (Mitochondrial import inner membrane translocase subunit Tim10)
- tipn-1 (Protein TIPIN homolog)
- tomm-20 (Mitochondrial import receptor subunit TOM20 homolog)
- ubl-5 (Ubiquitin-like protein 5)
- ufm-1 (Ubiquitin-fold modifier 1)
- vps-2 (Charged multivesicular body protein 2a)
- W04C9.2 (MICOS complex subunit MIC13)
- W09C3.4 (putative DNA-directed RNA polymerase III subunit RPC6)
- W09G3.8 (Immediate early response 3-interacting protein 1)
- Y47G6A.9 (DNA-directed RNA polymerase III subunit)
- Y48A6B.3 (Putative H/ACA ribonucleoprotein complex subunit 2-like protein)
- Y54E10A.10 (Ribosome production factor 2 homolog)
- Y57E12AL.6 (uncharacterized protein)
